negative regulation of activation of membrane attack complex
Bos taurus, Gene Ontology annotations

Any process that stops, prevents, or reduces the frequency, rate or extent of the activation of the membrane attack complex components of the complement cascade.

Identifier: GO:0001971
Synonyms: down regulation of activation of membrane attack complex; down-regulation of activation of membrane attack complex; downregulation of activation of membrane attack complex; negative regulation of activation of MAC; negative regulation of MAC assembly; negative regulation of MAC formation
Parent terms: is a regulation of activation of membrane attack complex; is a negative regulation of complement activation
Regulates: negatively regulates activation of membrane attack complex
Aspect: biological process
Evidence codes: ISS sequence or structural similarity

Genes annotated directly (1):
- CLU (clusterin): involved in, ISS
